FOXF2 (Homo sapiens): relations recorded in MSigDB transcription factor motif sets

FOXF2 controls expression of A1CF; ABCA1; ABCB1; ABI3BP; ABLIM3; ABTB1; ACACA; ACSF2; ACSL1; ACVR1C; ADAM12; ADAMTS13; ADAMTS14; ADCYAP1; ADGRB3; ADGRF1; ADNP; ADRB1; AHNAK; AKT1S1; AKT2; ALDH4A1; ALDH9A1; ALKBH5; AMDHD2.
FOXF2 controls expression of AMPD1; ANGPTL1; ANK2; ANKRD28; ANKRD40; ANP32A; ANXA2; AP1G2; AP4M1; APOA2; APOB; ARFGEF1; ARHGAP12; ARHGEF2; ARHGEF6; ARID4A; ARK2N; ARRB2; ART5; ARX; ASAH1; ASB16; ASB7; ASCL1; ASCL4.
FOXF2 controls expression of ASIC2; ASPA; ASXL2; ATF2; ATF7; ATOH8; ATP1B4; ATP2A2; ATP6V0C; ATXN1; ATXN7L1; ATXN7L2; AUH; AXIN2; AXL; BACH2; BAMBI; BCAS3; BCL11A; BCL11B; BCL2L13; BCL9; BCLAF3; BCOR; BDNF.
FOXF2 controls expression of BIK; BIN1; BIN3-IT1; BLCAP; BLID; BMAL1; BMI1; BMP10; BMP2; BMP3; BMP4; BMP5; BMT2; BNC2; BPIFA1; BRAF; BRCA2; BRD8; BRIP1; BTBD3; BTBD8; BUB1; BUB3; C12orf50; C1QTNF3.
FOXF2 controls expression of C1QTNF6; C1orf43; C22orf15; C4orf19; C7orf33; C8orf82; CACNB2; CACNG2; CAD; CADM1; CADPS; CALD1; CALM2; CAMK1D; CASC2; CASQ2; CASTOR3P; CBFA2T2; CCDC106; CCDC120; CCDC89; CCDC9B; CCER1; CCN1; CCN2.
FOXF2 controls expression of CCND1; CCND2; CCT6B; CD109; CD2AP; CD2BP2; CDH10; CDK14; CDKN1A; CDKN1B; CDKN1C; CDX2; CEBPA; CELF6; CEND1; CEP83; CEPT1; CFAP161; CFL2; CGA; CHCHD7; CHD1; CHD2; CILK1; CILP2.
FOXF2 controls expression of CIMAP1C; CIR1; CITED2; CLCA1; CLDN2; CLDN8; CLEC4D; CLGN; CLIP2; CLN5; CLPX; CLSTN1; CMIP; CMKLR2; CMTM6; CNBP; CNGB3; CNIH2; CNNM3; CNPPD1; COCH; COL13A1; COLEC10; COLEC12; COQ8A.
FOXF2 controls expression of COX7A2; CPA2; CPEB3; CPEB4; CPN1; CPNE1; CRB1; CRCT1; CREB5; CREBL2; CRH; CRIM1; CRISP1; CRTC2; CRY1; CSDE1; CSMD3; CSNK1G3; CSRNP3; CSRP3; CTCF; CTDSPL2; CTH; CTHRC1; CUEDC1.
FOXF2 controls expression of CXCL5; CXXC5; CYB5R3; CYP26B1; CYP2A7; DAB2IP; DAPP1; DBNDD2; DCAF11; DCN; DCP2; DCSTAMP; DDB1; DDIT4; DDX17; DDX5; DENND4A; DENND4C; DENND5A; DHRS3; DHX40; DHX8; DIPK2A; DLC1; DLX1.
FOXF2 controls expression of DMD; DMKN; DNAJB12; DNAJB4; DOC2B; DOCK3; DOCK5; DPP10; DSG4; DST; DSTN; DTNA; DUSP1; DUSP10; DUSP4; DYNC1I1; E2F3; EBF2; EDN1; EFEMP1; EFHB; EFNA1; EGFLAM; EGLN1; EGR2.
FOXF2 controls expression of EHBP1; EI24; EIF3J; EIF4EBP2; EIF4H; ELK3; ELMO1; ELOVL6; EML1; EMP1; EMX2; EN1; EN2; ENOX1; ENPEP; ENPP2; EPHB2; EPHB3; EPN1; ERBB2; ERBB4; ERG; ERRFI1; ESRRG; ESYT3.
FOXF2 controls expression of ETS1; ETV1; ETV3; ETV5; EXOSC9; EXT1; EYA1; EZH1; FABP1; FABP4; FAM110A; FAM133A; FAM13C; FAM169BP; FAM180A; FAM53C; FAM89A; FARP1; FAXC; FBXO11; FBXW7; FEN1; FGF10; FGF12; FGF13.
FOXF2 controls expression of FGF14; FGF20; FGF9; FGL2; FHL2; FIRRM; FIS1; FKBP14; FLI1; FLRT3; FMR1; FOS; FOSL2; FOXB1; FOXD3; FOXG1; FOXJ3; FOXN1; FOXN3; FOXO1; FOXO3; FOXO4; FOXP2; FRMD4A; FRMD6.
FOXF2 controls expression of FRY; FST; FSTL1; FYN; FZD10; GABARAPL1; GABARAPL2; GABRR1; GADD45A; GAL3ST4; GALNT3; GATA6; GCNT2; GDNF; GFRA1; GJA1; GLYR1; GMFG; GNAO1; GNB2; GOLGA1; GPBAR1; GPM6A; GPR137B; GPR142.
FOXF2 controls expression of GPR174; GPR18; GPR4; GPR63; GPRC5C; GPX1; GRB7; GREM1; GRHL1; GRID2; GRIK2; GRIK3; GRK5; GRK6; GSE1; GTF2A1; GTF2B; H2AZ2; H3-3B; HABP2; HABP4; HAND2; HARS1; HARS2; HBP1.
FOXF2 controls expression of HCAR2; HCAR3; HEBP2; HESX1; HEXIM1; HHIP; HIBADH; HIC2; HIPK1; HMCN1; HNF1A; HOXA1; HOXA10; HOXA11; HOXA3; HOXA5; HOXA7; HOXB3; HOXB4; HOXB8; HOXB9; HOXC10; HOXC12; HOXC4; HOXC6.
FOXF2 controls expression of HOXC8; HOXD10; HOXD9; HPN; HR; HSD11B1; HSD17B11; HSF2; HSH2D; HSPG2; HTN1; HTR1B; IBSP; ID2; IFIH1; IGF1; IGF1R; IGFBP6; IKZF2; IKZF4; IL10; IL16; IL17C; IL21; IL6ST.
FOXF2 controls expression of IMMP2L; IMPDH2; ING1; ING3; INHBA; INSR; IP6K2; IRAG1; IRF4; IRS4; ISG20; ISL1; ITGA3; ITGBL1; ITIH6; ITSN2; JADE2; JPH1; JUNB; JUP; KANSL2; KAT6A; KBTBD2; KCNA1; KCNA4.
FOXF2 controls expression of KCNG3; KCNH2; KCNH5; KCNJ12; KCNJ13; KCNJ15; KCNJ2; KCNJ5; KCNK4; KCNN3; KCNQ5; KCTD12; KCTD15; KCTD4; KDM6A; KIF19; KIF20A; KIF21A; KIZ; KLC2; KLF12; KLF14; KLF3; KLF3-AS1; KLF9.
FOXF2 controls expression of KLHDC2; KLHDC3; KLHL1; KLHL24; KLHL40; KMT2E; KRT1; KRT84; KRT85; KRTAP12-3; KRTAP17-1; KRTAP19-6; KTN1; KY; L3MBTL1; LAG3; LASP1; LCP2; LEMD1; LGALSL; LGI1; LIFR; LIN54; LINC00173; LINC00474.
FOXF2 controls expression of LINC01101; LINC03122; LINC03124; LINS1; LMO3; LMO4; LNPK; LONRF1; LPP; LRIT1; LRP1; LRP5; LRRC1; LTB; LUC7L3; LY86-AS1; LYPD1; LZTS2; MAB21L3; MACO1; MACROH2A1; MAF; MAFF; MAGIX; MAML3.
FOXF2 controls expression of MAP2K5; MAP2K6; MAP3K13; MAP3K8; MAP4K4; MAP4K5; MAPK10; MAPK3; MARCHF5; MARCKS; MARCKSL1; MATN2; MBNL1; MBNL2; MBTPS1; MCC; MCM7; MCTS1; MDK; MDM2; MEA1; MECOM; MED22; MED8; MEF2C.
FOXF2 controls expression of MEIS1; MEPE; METAP2; METTL18; MEX3B; MFNG; MGAT4B; MGLL; MITF; MKRN3; MLIP; MLLT6; MMP13; MMP16; MN1; MORC1; MORF4; MOSPD1; MRGPRF; MSC; MSL2; MSMB; MST1; MTMR14; MTTP.
FOXF2 controls expression of MXD1; MXD4; MYC; MYCL; MYL1; MYLK; MYT1; NAA15; NAP1L3; NAP1L5; NCAM1; NCDN; NCOA5; NDRG1; NDRG2; NDST4; NDUFA5; NEBL; NECAB3; NECTIN1; NEDD4; NEIL3; NEO1; NEUROD1; NEUROD2.
FOXF2 controls expression of NEUROD6; NF1; NFATC3; NFIA; NFIB; NFIX; NFRKB; NFYA; NGEF; NID2; NIM1K; NIN; NINJ2; NIPBL; NKAPP1; NKX2-1; NLGN3; NLN; NMNAT2; NMUR1; NNT; NOB1; NOTCH4; NPDC1; NPVF.
FOXF2 controls expression of NR0B2; NR1H4; NR3C1; NR4A1; NRAP; NRAS; NREP; NRG1; NRN1L; NSD3; NSG2; NT5C1B; NTF3; NTN1; NTRK3; NUDT18; NYAP1; OARD1; OCLN; OFCC1; OGA; OLIG3; OPA3; ORMDL3; OSR1.
FOXF2 controls expression of OSR2; OTUD7B; OTX2; P2RX7; PABIR1; PAGR1; PAK1; PALM; PALMD; PALS2; PANK1; PAPPA; PAQR9; PBX1; PBXIP1; PCDH18; PCDH9; PCDHA4; PCDHGA5; PCF11; PCSK1; PCSK5; PCYT1B; PDCD1LG2; PDCD4.
FOXF2 controls expression of PDE6D; PDE7A; PDGFB; PDGFC; PDK4; PDLIM3; PDRG1; PDZRN4; PELI2; PFDN6; PHACTR3; PHAF1; PHEX; PHF12; PHF8; PHLPP1; PHTF2; PI4K2A; PIAS1; PIK3C2A; PIK3CG; PIK3IP1; PIP5K1P1; PITPNC1; PITX2.
FOXF2 controls expression of PJA1; PKIA; PKN2; PLA2G2F; PLAG1; PLAU; PLCB2; PLEKHA5; PLEKHA8; PLEKHH2; PLPP3; PLS3; PLXNA2; PMCH; PNPLA2; PNRC1; POGZ; POLD4; POLR1G; POLR2L; POLR3F; POU2AF1; POU2F1; POU3F2; POU3F3.
FOXF2 controls expression of POU3F4; POU4F2; POU4F3; POU5F2; PPARGC1A; PPM1D; PPOX; PPP1CB; PPP1R12A; PPP2R2B; PPP2R3A; PPP3CA; PPT2; PRDM1; PRDX5; PRDX6; PREX2; PRG4; PRICKLE2; PRKACA; PRKAR2B; PRKCH; PRMT6; PROX1; PRR34.
FOXF2 controls expression of PTBP3; PTCH1; PTCHD1; PTGIS; PTGR3; PTH1R; PTMS; PTP4A3; PURA; PXK; RAB30; RAB3IP; RAB43; RAB5B; RABGAP1L; RABL6; RAD21; RALGPS2; RANBP3L; RANBP9; RAPGEF6; RAPGEFL1; RARA; RARG; RASD1.
FOXF2 controls expression of RASGEF1B; RASSF6; RBFOX1; RBM4; RBM4B; RBM8A; RBP3; RCAN1; RCL1; REEP4; RETREG1; RETREG2; RFX3; RGMA; RGS1; RHOQ; RHOXF2; RIPOR1; RMND5A; RNF128; RNF17; RNF39; ROBO1; ROR1; RORA.
FOXF2 controls expression of RORB; RP1; RPL7A; RPS18; RPS27; RPS6KA5; RPS6KB1; RREB1; RRP36; RTL9; RUNX1; RUNX1T1; RXRB; S100G; S1PR1; SALL3; SAMD11; SATB2; SBF2; SCAF8; SCAMP1; SCG3; SCML1; SCN4B; SCRN1.
FOXF2 controls expression of SCRN3; SCUBE3; SDCBP2; SELENOP; SEMA4G; SEMA6D; SERINC3; SERTAD4; SESN3; SGTB; SH3GL3; SH3GLB2; SHOX2; SHROOM1; SIDT2; SIM1; SIN3A; SKAP1; SKIDA1; SLC10A7; SLC12A6; SLC16A11; SLC16A6; SLC20A1; SLC23A3.
FOXF2 controls expression of SLC24A2; SLC25A28; SLC25A39; SLC25A5; SLC26A6; SLC26A7; SLC2A4; SLC30A8; SLC34A3; SLC35D1; SLC38A2; SLC38A3; SLC39A7; SLC39A8; SLC4A1; SLC4A10; SLIT3; SLITRK2; SLITRK5; SLITRK6; SLU7; SMAD1; SMAD5; SMAD9; SMARCA2.
FOXF2 controls expression of SMG1; SMOX; SMURF2; SNAP25; SNCAIP; SNX13; SOBP; SOX12; SOX2; SOX5; SPEN; SPOCK2; SPRY4; SQSTM1; SRPK2; SRSF6; SSBP3; ST3GAL2; STAG2; STAP1; STARD10; STARD13; STAT6; STK3; STK35.
FOXF2 controls expression of STK40; STOML2; STX16; STX19; STX5; SULF1; SUMO1; SUPT4H1; SWAP70; SYNPO; SYT1; SYT10; SYT6; TAF5L; TAF8; TAFA1; TAFAZZIN; TAGAP; TAPT1; TAPT1-AS1; TAS2R39; TBC1D17; TBCC; TBL1X; TBX4.
FOXF2 controls expression of TBXAS1; TCEANC2; TCF12; TCF15; TCF4; TCF7; TCF7L2; TCP11L1; TCP11L2; TEK; TENM1; TET2; TFAP4; TFDP2; TFEB; TGFB3; TGIF1; THRA; TIAM1; TIMM8A; TLE1; TLE3; TLK2; TMCC1; TMCC2.
FOXF2 controls expression of TMEM147; TMEM158; TMEM185A; TMEM209; TMEM258; TMEM59; TMEM94; TMOD3; TMPRSS15; TNFRSF19; TNIP1; TNR; TNS2; TOB1; TPP2; TPRG1; TRERF1; TREX2; TRIB1; TRIM2; TRIM42; TRIM63; TRIM8; TRIM9; TRMT112.
FOXF2 controls expression of TRMT9B; TRPC4; TRPS1; TSC22D3; TSHZ2; TSHZ3; TSPAN5; TSPAN8; TSPYL4; TTC33; TTLL6; TTR; TWIST1; TWIST2; TXNDC12; TXNIP; UBE2H; UBL3; UBR1; UBXN10; UCKL1; UHRF2; ULK1; UNC45B; UNC79.
FOXF2 controls expression of UQCRFS1; USP3; USP34; UST; VAMP8; VAX1; VCAN; VCPKMT; VIS1; VIT; VPS52; VSTM2A; WASF2; WBP1L; WBP4; WDR13; WDR46; WDTC1; WEE1; WNK2; WNT2; WNT2B; XPO4; XPO7; YTHDC1.
FOXF2 controls expression of ZBTB10; ZBTB16; ZBTB18; ZBTB2; ZBTB20; ZBTB37; ZBTB5; ZBTB7A; ZDHHC3; ZFAND6; ZFHX3; ZFHX4; ZFP36L2; ZFYVE1; ZFYVE9; ZHX2; ZIC5; ZMAT4; ZMYND8; ZNF362; ZNF385B; ZNF423; ZNF436; ZNF521; ZNF532.
FOXF2 controls expression of ZNF580; ZNF581; ZNF711; ZNF830; ZRANB1.
FOXF2 has its expression controlled by ARNT; CBFA2T2; CBFA2T3; CUX1; ESR1; HNF1A; LEF1; MAX; MYB; MYC; PITX2; RUNX1; VSX1; ZHX2; ZNF384.